# ventral spinal cord interneuron fate commitment

Organism: Sus scrofa
Source: Gene Ontology annotations
Aspect: biological process
Evidence codes: IEA electronic annotation

The process in which the developmental fate of a cell becomes restricted such that it will develop into a ventral spinal cord interneuron. Ventral spinal cord interneurons are cells located in the ventral portion of the spinal cord that transmit signals between sensory and motor neurons and are required for reflexive responses.

Genes annotated directly (2):
- ASCL1 (achaete-scute family bHLH transcription factor 1): involved in, IEA
- DLL4 (delta like canonical Notch ligand 4): involved in, IEA

Identifier: GO:0060579
Parent terms: is a neuron fate commitment; is a cell fate commitment involved in pattern specification; part of spinal cord dorsal/ventral patterning; part of ventral spinal cord interneuron differentiation
